increased malignant tumor incidence
Mus musculus, Mouse Genome Informatics, Mammalian Phenotype annotations of single-gene genotypes

higher than normal incidence of locally invasive, destructive and metastatic tumors

Identifier: MP:0002018
Synonyms: increased malignant tumour incidence
Parent terms: is a increased classified tumor incidence
Child terms with annotated genes: increased sarcoma incidence (96); increased carcinoma incidence (195); increased blastoma incidence (8); increased melanoma incidence (2)

Genes whose perturbation gives this phenotype (20):
- Hic1 (hypermethylated in cancer 1): Hic1<tm1Sbb>/Hic1<+> PMID:12539045
- Becn1 (beclin 1, autophagy related): Becn1<tm1Blev>/Becn1<+> PMID:14638851
- Asxl1 (ASXL transcriptional regulator 1): Asxl1<tm1.1Mjxu>/Asxl1<+> PMID:24255920
- Wwox (WW domain-containing oxidoreductase): Wwox<Gt(XG218)Byg>/Wwox<Gt(XG218)Byg> PMID:17823927
- Trp73 (transformation related protein 73): Trp73<tm1Fmc>/Trp73<+> PMID:15837625
- Hmgn1 (high mobility group nucleosomal binding domain 1): Hmgn1<tm1Mbus>/Hmgn1<tm1Mbus> PMID:16061652
- Tnk1 (tyrosine kinase, non-receptor, 1): Tnk1<tm1Sksuf>/Tnk1<+> PMID:18974114
- Trp63 (transformation related protein 63): Trp63<tm1Fmc>/Trp63<+> PMID:15837625
- Dkc1 (dyskeratosis congenita 1, dyskerin): Dkc1<tm1Ppp>/Y PMID:12522253
- Kmt2a (lysine (K)-specific methyltransferase 2A): Kmt2a<tm1(AFF1)Ksy>/Kmt2a<+> PMID:16551973
- Prdx1 (peroxiredoxin 1): Prdx1<tm1Rave>/Prdx1<+> PMID:12891360
- Pten (phosphatase and tensin homolog): Pten<tm1Ppp>/Pten<+> PMID:9697695
- Cdkn1a (cyclin dependent kinase inhibitor 1A): Cdkn1a<tm1Tyj>/Cdkn1a<tm1Tyj> PMID:12810620; Cdkn1a<tm1Tyj>/Cdkn1a<+> PMID:12810620
- Smarcb1 (SWI/SNF related BAF chromatin remodeling complex subunit B1): Smarcb1<tm1Sho>/Smarcb1<+> PMID:17409406
- Ssbp2 (single-stranded DNA binding protein 2): Ssbp2<tm1Lana>/Ssbp2<tm1Lana> PMID:20348955
- Tgfbi (transforming growth factor, beta induced): Tgfbi<tm1Zhao>/Tgfbi<tm1Zhao> PMID:19117985
- Eef1e1 (eukaryotic translation elongation factor 1 epsilon 1): Eef1e1<Gt(OST377244)Lex>/Eef1e1<+> PMID:15680327
- Tiam1 (T cell lymphoma invasion and metastasis 1): Tiam1<tm1Jgc>/Tiam1<tm1Jgc> PMID:12075356
- Htatip2 (HIV-1 Tat interactive protein 2): Htatip2<tm1Hx>/Htatip2<tm1Hx> PMID:14695192; Htatip2<tm1Hx>/Htatip2<+> PMID:14695192
- Nf2 (neurofibromin 2): Nf2<tm1Tyj>/Nf2<+> PMID:9553042

Further genes annotated to more specific terms (214):
A4gnt, Abcb4, Abraxas1, Abraxas2, Acot12, Acox1, Acp3, Actb, Ahr, Anxa7, Apc, Apex1, Arid4a, Atad5, Atm, Atp11c, Atp2a2, Atp2c1, Aurka, Aurkb, B3gnt6, Bap1, Bhlha15, Bhmt, Bin3,
Brca1, Brca2, Brip1, Btg3, Bub1, Bub1b, Cables1, Cbx7, Ccdc80, Ccndbp1, Cdkn1b, Cdkn2a, Cdkn2b, Cdkn2c, Cers2, Chuk, Cop1, Crebbp, Ctnnb1, Cul9, Cxcr6, Cytip, Dcc, Dclre1a, Ddb2,
Dgkd, Dna2, Dnai7, Dok1, Dok2, Dok3, E2f1, Eaf2, Entpd5, Errfi1, Exo1, F3, Fah, Fancd2, Fasl, Fbxo4, Fdx1, Fdxr, Fen1, Fhit, Flt3, Foxm1, Foxn1, Foxo3, Frmd3,
Fshr, Fzr1, Gnai2, Gnmt, Gon4l, Gprc5a, Gpx7, Grm1, Gtf2ird1, Hat1, Hck, Hprt1, Hras, Ifng, Il10, Il12rb2, Ing2, Iqgap2, Kras, Krt18, Lats1, Lgals3, Lig1, Lig4, Lmo7,
Lpo, Ltbp4, Ly6a, Lzts1, Mad1l1, Mad2l1, Mc4r, Mcm4, Mcm9, Mdm2, Men1, Met, Mif, Mir122, Mir146, Mlh1, Mmp8, Msh2, Msh3, Msh6, Msmb, Muc2, Mus81, Mzf1, Nbn,
Ncoa5, Ndrg2, Nf1, Nfe2, Nkx2-9, Nr1h4, Nsmce2, Nudt1, Ogg1, Paqr3, Pcbp4, Pcsk2, Pinx1, Plk1, Plk3, Pms2, Pold1, Pole, Polh, Ppard, Ppp2r1a, Prdm2, Prf1, Prkar1a, Prlr,
Psmb9, Ptch1, Ptprz1, Rad50, Ranbp2, Raph1, Rassf1, Rassf5, Rb1, Rbm38, Rcbtb2, Recql4, Rgsc1033, Rgsc1049, Rgsc1050, Rgsc682, Rgsc814, Rint1, Rnf20, Rnf8, Robo1, S100a4, Sav1, Scrib, Sfn,
Sirt2, Slc29a3, Slc33a1, Smad3, Smarca4, Smg1, Smurf2, Sod1, Sptbn1, Srpx, Stag1, Stat1, Stk11, Stk4, Suz12, Tcf7, Tes, Tff1, Tgfb1, Thrb, Tlr2, Tom1l2, Tpx2, Trim24, Trim37,
Trim62, Trp53, Trp53bp2, Tsc1, Tsc2, Tusc2, Txnip, Uaca, Urah, Usp44, Vhl, Wif1, Xpa, Xpc
